RPS7
Homo sapiens, Enrichr library huMAP

Set type: proteins that physically interact with the named protein or belong to its complex
Resource: http://proteincomplexes.org/

Genes (31):
RPL39, HNRNPU, RPL3, G3BP1, RPL13, RPL30, RPS5, RPS9, RPS15, RPL10, RPL27A, RPS27, RPL11, TSR1, RPS27A, FAU, RPS8, MTHFD1, RPS3A, RPL21, RPL14, EBNA1BP2, RPS3, RPS25, RPS20,
RPS4X, RPS15A, RPLP2, SND1, RPF2, PES1
